Bacillus sp. GL1: curated Gene Ontology annotations
Source: UniProt-GOA
Evidence codes: IDA direct assay

D-mannose binding (molecular function, GO:0005537)
- xly (Xanthan lyase): enables, IDA PMID:17223699

calcium ion binding (molecular function, GO:0005509)
- xly: enables, IDA PMID:15979090

xanthan lyase activity (molecular function, GO:0047492)
- xly: enables, IDA PMID:9758797; enables, IDA PMID:15979090

polysaccharide metabolic process (biological process, GO:0005976)
- xly: involved in, IDA PMID:15979090; involved in, IDA PMID:9758797
